Laryngo-onycho-cutaneous syndrome
Homo sapiens, Orphanet rare diseases and associated genes

LOC syndrome is a subtype of junctional epidermolysis bullosa (JEB) characterized by an altered cry in the neonatal period and by aberrant production of granulation tissue in particular affecting the upper airway tract, conjunctiva and periungual/subungual sites.

Identifier: ORPHA:2407
Parent terms: is a Syndromic respiratory or mediastinal malformation; is a Junctional epidermolysis bullosa; is a Rare genetic disorder with conjunctival involvement as a major feature; is a Genetic respiratory malformation; is a Non-syndromic respiratory or mediastinal malformation; is a Respiratory malformation; is a Rare disorder with conjunctival involvement as a major feature; is a Rare disease with odontological manifestation

Associated genes (1):
- LAMA3 (laminin subunit alpha 3): disease-causing germline mutation(s), PMID:12915477 PMID:23869449
